# chronic venous insufficiency

Organism: Rattus norvegicus
Source: Rat Genome Database disease ontology annotations
Evidence codes: ISO sequence orthology

A venous insufficiency that is characterized by lower extremity swelling, hyperpigmentation, pruritus and venous ulceration caused by blood pooling in the veins.

Genes annotated directly (2):
- Cat (catalase): ISO PMID:23182154
- Pecam1 (platelet and endothelial cell adhesion molecule 1): ISO PMID:22737245

Identifier: DOID:0050853
Synonyms: Chronic Venous Disease; Chronic Venous Insufficiencies
Parent terms: is a venous insufficiency
